Organism: Macaca mulatta
Source: Gene Ontology annotations
Aspect: biological process
Evidence codes: IEA electronic annotation

Genes annotated directly (1):
- CNRIP1 (cannabinoid receptor interacting protein 1): involved in, IEA

GO term: regulation of trans-synaptic signaling by endocannabinoid, modulating synaptic transmission
Any process that modulates the frequency, rate or extent of trans-synaptic signaling by endocannabinoid, modulating synaptic transmission.
Identifier: GO:0150036
Parent terms: is a modulation of chemical synaptic transmission
Regulates: regulates trans-synaptic signaling by endocannabinoid, modulating synaptic transmission
